Organism: Homo sapiens
Source: Harmonizome dataset Pathway Commons Protein-Protein Interactions
Set type: interacting protein
Association: protein-protein associations from low-throughput or high-throughput protein-protein interaction data
Measurement: association by data aggregation

Genes (65):
ANP32A ANP32B AR ATM BMI1 CGGBP1 CSNK1E CUL3 DAXX DDIT3 DOK2 DPPA2 EEF1A1 EEF1A1P5 EEF1A2 ESR1 FADD GCC1 GDI1 GIT2 H3-3A H3-4 H3-5 H3C15 H3C2
H4C6 HCST HNRNPL HNRNPU KLHL7 KPNA1 KPNA5 KPNA6 KPNB1 MACROH2A1 MYD88 MYO5A MYO5C NCOA3 NRF1 NUP153 PDX1 PIAS1 PIP4K2B PIP5K1B POM121 PPAN RPS27 RPS27L RTN3
RXRB SIRT2 SLC25A3 SMARCA4 SMARCC2 SMARCE1 SRRM1 TRAF1 TRAF6 TUBA1C TUBB UBC UBE2E3 USP9X ZBTB16

Gene set: SPOP
speckle-type POZ protein. This gene encodes a protein that may modulate the transcriptional repression activities of death-associated protein 6 (DAXX), which interacts with histone deacetylase, core histones, and other histone-associated proteins. In mouse, the encoded protein binds to the putative leucine zipper domain of macroH2A1.2, a variant H2A histone that is enriched on inactivated X chromosomes. The BTB/POZ domain of this protein has been shown in other proteins to mediate transcriptional repression and to interact with components of histone deacetylase co-repressor complexes. Alternative splicing of this gene results in multiple transcript variants encoding the same protein. [provided by RefSeq, Jul 2008] (NCBI Entrez Gene Database, 8405)
Link: http://www.ncbi.nlm.nih.gov/gene/8405
